# PMC4490691-13045 2015 154 MOESM1 ESM.docx-0-FKHRL1 FOXO3

Organism: Homo sapiens
Source: Enrichr library Rummagene transcription factors
Set type: gene sets mined from supplementary tables of open-access papers
Resource: https://rummagene.com/

Genes (66):
- FLI1 (Fli-1 proto-oncogene, ETS transcription factor)
- FLT3 (fms related receptor tyrosine kinase 3)
- FLT4 (fms related receptor tyrosine kinase 4)
- FLVCR2 (FLVCR choline and putative heme transporter 2)
- FOXC2 (forkhead box C2)
- FTL (ferritin light chain)
- FTMT (ferritin mitochondrial)
- FXN (frataxin)
- FXYD2 (FXYD domain containing ion transport regulator 2)
- G6PC3 (glucose-6-phosphatase catalytic subunit 3)
- G6PD (glucose-6-phosphate dehydrogenase)
- GAR1 (GAR1 ribonucleoprotein)
- GAS1 (growth arrest specific 1)
- GATA1 (GATA binding protein 1)
- GATA2 (GATA binding protein 2)
- GCLC (glutamate-cysteine ligase catalytic subunit)
- GFI1 (growth factor independent 1 transcriptional repressor)
- GGCX (gamma-glutamyl carboxylase)
- GLRX5 (glutaredoxin 5)
- GNAS (GNAS complex locus)
- GP1BA (glycoprotein Ib platelet subunit alpha)
- GP1BB (glycoprotein Ib platelet subunit beta)
- GP9 (glycoprotein IX platelet)
- GPI (glucose-6-phosphate isomerase)
- GPRC5A (G protein-coupled receptor class C group 5 member A)
- GPX1 (glutathione peroxidase 1)
- GSR (glutathione-disulfide reductase)
- GSS (glutathione synthetase)
- HAMP (hepcidin antimicrobial peptide)
- HAX1 (HCLS1 associated protein X-1)
- HBA1 (hemoglobin subunit alpha 1)
- HBA2 (hemoglobin subunit alpha 2)
- HBB (hemoglobin subunit beta)
- HBD (hemoglobin subunit delta)
- HBE1 (hemoglobin subunit epsilon 1)
- HBG1 (hemoglobin subunit gamma 1)
- HBG2 (hemoglobin subunit gamma 2)
- HCFC2 (host cell factor C2)
- HFE (homeostatic iron regulator)
- HIF1A (hypoxia inducible factor 1 subunit alpha)
- HJV (hemojuvelin BMP co-receptor)
- HK1 (hexokinase 1)
- HMBS (hydroxymethylbilane synthase)
- HOXB4 (homeobox B4)
- HPD (4-hydroxyphenylpyruvate dioxygenase)
- HRG (histidine rich glycoprotein)
- HSCB (HscB mitochondrial iron-sulfur cluster cochaperone)
- HSPA9 (heat shock protein family A (Hsp70) member 9)
- IDH1 (isocitrate dehydrogenase (NADP(+)) 1)
- IDH2 (isocitrate dehydrogenase (NADP(+)) 2)
- IKBKG (inhibitor of nuclear factor kappa B kinase regulatory subunit gamma)
- IKZF1 (IKAROS family zinc finger 1)
- IL6 (interleukin 6)
- IRF1 (interferon regulatory factor 1)
- ISCA1 (iron-sulfur cluster assembly 1)
- ISCA2 (iron-sulfur cluster assembly 2)
- ISCU (iron-sulfur cluster assembly enzyme)
- ITGA2B (integrin subunit alpha 2b)
- ITGB3 (integrin subunit beta 3)
- ITK (IL2 inducible T cell kinase)
- ITPKC (inositol-trisphosphate 3-kinase C)
- JAK1 (Janus kinase 1)
- JAK2 (Janus kinase 2)
- JAK3 (Janus kinase 3)
- JARID2 (jumonji and AT-rich interaction domain containing 2)
- KLF4 (KLF transcription factor 4)

Study: PMC4490691
